impaired granulocyte bactericidal activity
Mus musculus, Mouse Genome Informatics, Mammalian Phenotype annotations of single-gene genotypes

inability or reduced ability of neutrophils, eosinophils, or basophils to kill bacteria

Identifier: MP:0005074
Synonyms: defective granulocyte bactericidal activity
Parent terms: is a abnormal granulocyte physiology

Genes whose perturbation gives this phenotype (9):
- Cd47 (CD47 antigen (Rh-related antigen, integrin-associated signal transducer)): Cd47<tm1Fpl>/Cd47<tm1Fpl> PMID:8864123
- Fcmr (Fc fragment of IgM receptor): Fcmr<tm1Mak>/Fcmr<tm1Mak> PMID:23359703
- G6pc3 (glucose 6 phosphatase, catalytic, 3): G6pc3<tm1Jyc>/G6pc3<tm1Jyc> PMID:17318259
- Ncf1 (neutrophil cytosolic factor 1): Ncf1<m1J>/Ncf1<m1J> PMID:10670582
- Pglyrp1 (peptidoglycan recognition protein 1): Pglyrp1<tm1Rdz>/Pglyrp1<tm1Rdz> PMID:12649138
- Plau (plasminogen activator, urokinase): Plau<tm1Mlg>/Plau<tm1Mlg> PMID:15240745
- Slamf6 (SLAM family member 6): Slamf6<tm1Dhow>/Slamf6<tm1Dhow> PMID:15879084
- Syk (spleen tyrosine kinase): Syk<tm1Tyb>/Syk<tm1Tyb> PMID:19797524
- Tcrg (T cell receptor gamma chain): Tcrg<tm1Scar>/Tcrg<tm1Scar> PMID:16034115
